Organism: Escherichia coli K-12
Source: Gene Ontology annotations
Aspect: molecular function
Evidence codes: IBA biological aspect of ancestor; IDA direct assay; IEA electronic annotation

Genes annotated directly (1):
- phoA: enables, IDA PMID:13826559; IDA PMID:8634266; IEA; IBA

GO term: alkaline phosphatase activity
Catalysis of the reaction: a phosphate monoester + H2O = an alcohol + phosphate, with an alkaline pH optimum.
Identifier: GO:0004035
Parent terms: is a phosphatase activity
